Set: HNF4G human tf ARCHS4 coexpression
Species: Homo sapiens
Database: Enrichr library ARCHS4 TFs Coexp
Set type: genes whose expression correlates most with the named gene across public RNA-seq samples
Resource: http://amp.pharm.mssm.edu/archs4

Genes (299):
ASAH2, PCK1, SOWAHB, MALL, CD2AP, DSC2, APOA4, CREB3L3, REG3A, CMPK1, ENPP7, ZZEF1, CYP2J2, CORO2A, AMN, UGT2B17, NLRP6, ENTPD5, TMEM236, KHK, MUC3A, DDC, LIMA1, CAPN9, MYRFL,
HPGD, BCL2L15, PIGR, ALPI, XPNPEP2, C1orf115, REG4, G6PC1, CYP4F12, PHGR1, ACSL5, SPINK4, GBP3, LPGAT1, ENTPD7, XDH, DGAT1, SLC39A5, PTPRH, ITLN2, VILL, REG1B, ERICH4, DEFA5, SUCLG2,
MGAT4A, FAM3D, FCGBP, OLFM4, C11orf86, ANO9, SLC10A2, NAALADL1, SLC51A, MYO1A, ANKS4B, CDC42EP5, MOGAT2, GPR160, HSD11B2, AGR3, KCNK5, INAVA, ST6GALNAC1, DQX1, CCL25, C3orf85, GUCA2A, NAT2, CDH17,
UNC5CL, SMIM24, SLC13A2, GNA11, MYO7B, ITLN1, MEP1B, DPP4, ENPP3, FUT3, GUCY2C, MYO5B, GCNT3, FABP2, CASP5, PLD1, TMIGD1, SELENOP, MAOA, SLC7A9, LRRC66, JCHAIN, HHLA2, BTNL8, PCK2,
GUCA2B, CYP3A5, MTMR11, ADTRP, SLC26A3, APOL6, LGALS4, ATP1A1, NHERF4, ACOX1, CCL15-CCL14, SLC15A1, LRRC19, CDHR2, MISP, TM9SF3, KRT20, EPB41L4B, OTC, GALNT3, MGAM, ACE2, TJP3, SDCBP2, LGALS2,
MS4A10, SLC28A1, CNDP2, PLB1, KCNJ13, AOC1, SOWAHA, ADAMDEC1, VIL1, MEP1A, MUC17, CDHR5, SH3D19, UGT2A3, SLC17A4, CGN, SLC5A9, ALDOB, HKDC1, FABP6, CYP2C18, CMBL, OAT, ENPEP, SLC13A1,
ZG16, TM4SF20, RNF128, DPEP1, MTTP, CLCA1, SMPD3, CHP2, SLC23A1, CCDC68, CBR1, BAIAP2L2, CDX1, CES2, NXPE2, B3GNT3, GNG12, CDX2, MME, MUC13, SLC3A1, PRR15L, CPO, A1CF, ISX,
PRAP1, EPS8L3, CYP3A4, DHRS11, NR1H4, SLC6A20, CYBRD1, PLCB3, PPP1R14D, FAM3B, ARL14, NR3C2, CLRN3, CAPN13, AADAC, USH1C, AGR2, TMEM45B, TMEM253, HEPH, AKR7A3, RP11-407N17.3, GSTA1, PEPD, CLDN15,
ERBB3, PRSS8, GMDS, UGT1A10, RP11-77K12.7, ADGRG7, SLC6A19, TDP2, TRIM15, DSG2, APOB, TFF3, VNN1, ACE, TINAG, BTNL3, DMBT1, GDA, ST14, NEURL1B, ERAP1, SLC5A1, TMEM82, UGT1A5, FABP1,
RP11-400G3.5, GK, CRYL1, SLC2A2, SLC1A1, ATP10B, C17orf78, PBLD, EPHX2, POF1B, MALRD1, PRR15, MYO1D, VDR, GGT6, PLA2G2A, SULT1B1, TMEM252, HNF4A, RBP2, URAD, SMPDL3A, TM6SF2, CAPN5, HSD17B2,
MUC2, NBL1, SLC44A4, GALNT4, ENTPD8, PLEKHG6, SLC51B, CUBN, HTR4, MYO15B, TMEM54, NR1I2, B3GALT5, EPCAM, HSD17B11, TRPM6, SLC5A12, KLF5, ABCG2, ATP8B1, GPA33, NOS2, RBM47, SCIN, IHH,
GIPC2, LCT, CDKN2B, APOBEC1, CBLC, IL22RA1, SLC46A3, ARHGEF16, LRRC31, REP15, NR5A2, TUBAL3, PLA2G12B, MYH14, GBA3, ANPEP, DEFA6, CLDN7, SLC9A3, PLS1, BNIP5, RETSAT, TSPAN8, CYP4F2
